Transcription factor: NOTO (notochord homeobox)
Species: Homo sapiens
Database: ChEA3 tissue library, breast
Content: genes co-expressed with the factor in samples of this tissue

Co-expressed genes (300):
PCBP2P3, BMI1P1, XXBAC-BCX105G6.12, GFAP, RP11-44N17.1, RPL32P31, SNX18P14, NBPF2P, CTD-2542C24.3, RP11-164C12.1, KLHDC1, MAP3K15, RP11-172F4.2, RPS6P20, RP11-46H11.2, CH17-125A10.1, CD3G, NIM1K, HNRNPA1P38, TMEM68, RPSAP7, DDX25, LPO, NANOG, SUMO2P6,
LMO7DN, NR1I3, ATP5MC1P5, AC110926.4, FANCD2OS, IDO2, TLR7, RP1-296G17.3, ZNF66, ZNF683, C8orf74, PARP4P2, CSF2RA, CELF5, RIPPLY3, AC008686.1, SAR1B, SERAC1, RP11-302B13.1, SLC51A, HSPB9, TCF3P1, TVP23C, CTC-559E9.6, RPS2P45,
CTD-2006C1.13, ATF4P1, ATF4P2, SH3GL3, C9orf153, RPSAP46, NIFKP4, RP11-345J4.3, CACNA1A, OLA1P2, ZNF726, KCTD19, PPIL6, SLC30A2, RP11-51L5.7, CDKL1, ODAPH, CNR2, RP11-536C10.1, GDF5-AS1, GCM1, KBTBD12, SLC26A8, ADRB1, FBXW10,
MYO3B, RP11-476C8.2, AC064850.4, RP11-483G21.3, KRT8P14, ZNF567, CBX3P4, ALG14, CCNB3P1, SLC24A4, MYH3, PRR23C, ACTG1P9, MIR9-1HG, LRRC2, MS4A10, ABHD18, SYCP3, RPS3AP46, TNFRSF9, RPL7AP14, MRLN, DCLRE1C, NCR1, DUSP28,
CEP112, SIGLEC10, AL354828.2, H2BC26, DNAJC8P1, ZNF283, CELA3B, AC010287.1, RPL7P36, ETF1P2, SETDB2, CTD-2245F17.3, RP11-339B9.1, TLCD2, PPP1R27, SLC19A4P, PSPN, HOATZ, ZNF724, GAPDHP72, RP11-648O15.1, B3GALNT2, OPA3, CCDC163, ZNF556,
MISO1, MYL10, RP11-401N16.2, CLCN3P1, SLC26A4, WHAMM, C10orf143, ZNF546, LLNLF-187D8.1, LGI1, DNAAF10, MYO16, OR6K1P, RP1-34L19.1, WBP2NL, C19orf48P, WNT9B, CD300LD, METTL16, CICP12, LRRC36, MGAT4C, ZNF483, WDR17, PRKN,
SRP54-AS1, OR1AB1P, RP11-1084J3.1, C9orf78, ZNF713, ZNF669, AC010886.2, ZNF969P, KHDC1, GPR132, CASS4, C2orf81, EGFEM1P, ZNF563, GTF2IRD2P1, ZNF639, ZNF90P3, CLNK, CA5A, PLCXD1, ZSCAN2, ABC7-42418200C9.1, ZNF737, PRND, PMCHL1,
RP11-1016B18.1, SAG, ACTG1P10, QPCTL, LRRC19, BRDT, ZNF492, DACT3, KLRK1, DDX50P1, LA16C-431H6.6, TRPV1, ZNF850, GPM6B, RP11-617J18.1, MTATP6P24, TNFAIP3, SLC3A1, LMO3, SNX29P2, SLC25A42, SLC25A48, RP11-52B19.10, ATCAY, PTMAP8,
ZFP14, FAM9B, RAD51D, UBTFL11, ATP6AP1L, LRRC57, NUFIP1P1, TMEM266, AFMID, PNLIPRP1, SFI1, LA16C-3G11.7, AC025335.1, KLF2P4, PAPOLG, REX1BD, ZNF430, DMBX1, SUZ12P1, RP11-466F5.6, MORN3, PRORSD1P, ADGRG5, AC078974.2, RP11-1H8.1,
RP11-460N20.4, PCDHB1, GUSBP3, FCAR, MTND6P13, RP11-473P24.2, RP11-492I2.1, KIF6, RPLP0P2, EIF3EP2, IFT56, AKR7L, NKAP, RP11-629B11.4, KLRC4-KLRK1, MT1G, NDUFB4P10, MT1H, SNTG2, RP11-264F23.1, MDS2, TRIM72, MAGIX, IL10, KRT18P68,
ATG12P2, UNGP1, ASB18, YWHABP2, IHO1, KRABD4, RP11-266I3.1, MTFMT, OR51E2, ZNF396, RP11-278C7.2, RP11-62J1.3, RPL21P132, GTF2B, CITED2, RP11-98H4.4, RP11-176H8.1, RAB44, EIF4BP6, KXD1, RAB2B, ZNF677, TMEM192, POM121L7P, KLRC4,
LINC02210, SGSM1, TPT1P6, MOGAT3, GMEB1, RP11-62E14.2, NCBP2AS2, CRPPA, NEFHP1, RPL34P31, RP11-310N16.1, ZNF549, NLRP11, ABRAXAS1, CA5B, ZBTB25, RP11-700P18.1, NMNAT1, CCDC158, GAPDHP58, DAPK2, CASP16P, AC097713.5, RALGAPB, GRIA4
